GO term: protein deacetylation
Species: Xenopus tropicalis
Database: Gene Ontology annotations
Description: The removal of an acetyl group from a protein amino acid. An acetyl group is CH3CO-, derived from acetic [ethanoic] acid.
Identifier: GO:0006476
Synonyms: protein amino acid deacetylation
Parent terms: is a protein deacylation
Child terms with annotated genes: tubulin deacetylation (1)
Aspect: biological process
Evidence codes: ISS sequence or structural similarity

Shown not to apply (1):
- sirt5 (sirtuin 5): acts upstream of or within, ISS

Further genes annotated to more specific terms (1):
hdac6
